# BL8669 (MLLT6)

Organism: Homo sapiens
Source: Harmonizome dataset NURSA Protein Complexes
Set type: protein complex
Association: protein-protein complex associations by identification of protein in complex recovered using IP-MS
Measurement: protein complex by immuno-precipitation followed by mass spectrometry

Genes (25):
APPL2 DLST DOCK2 ECI1 EEF1A1 EEF1D EEF1G FLNA HSPA2 HSPA6 HSPA8 MAP4K4 MAP6 MAST3 NUCLEOLIN PIH1D2 POLDIP3 RAD54B TLNRD1 TOP2A TUBA3E TUBB TUBB2A TUBB4B TUBB6
